microRNA set: embryonic skeletal joint morphogenesis
Species: Homo sapiens
Database: miEAA, miRPathDB GO Biological process mature

microRNAs (1):
hsa-miR-200c-3p
